Compound: levamisole
Species: Homo sapiens
Database: DSigDB
Evidence: PubChem bioassay activity

Targets (2):
- PTPN14 (protein tyrosine phosphatase non-receptor type 14)
- RNGTT (RNA guanylyltransferase and 5'-phosphatase)
